Set: regulation of lymphocyte differentiation
Species: Homo sapiens
Database: Harmonizome dataset GO Biological Process Annotations 2025
Description: Any process that modulates the frequency, rate or extent of lymphocyte differentiation. (Gene Ontology, GO_0045619)
Link: http://amigo.geneontology.org/amigo/term/GO:0045619
Set type: biological process
Association: gene-biological process associations from curated gene annotations
Measurement: association by literature curation

Genes (20):
ABL1, CCR2, CD2, CRTAM, FCRL3, IKZF3, IL4I1, METTL3, NCKAP1L, PRDM1, PRELID1, PRKDC, SLAMF8, SPINK5, TBX21, TLR9, XRCC6, ZFP36L1, ZFP36L2, ZNF683
